Disease: Diamond-Blackfan anemia 3
Species: Rattus norvegicus
Database: Alliance of Genome Resources disease annotations
Description: A Diamond-Blackfan anemia that has material basis in heterozygous mutation in the RPS24 gene on chromosome 10q22.3.
Identifier: DOID:0111887
Synonyms: DBA3; RPS24-RELATED CONDITION; RPS24-related Diamond-Blackfan anemia
Parent terms: is a autosomal dominant disease; is a Diamond-Blackfan anemia
Evidence codes: IEA electronic annotation

Associated genes (4):
- Rps24 (ribosomal protein S24): implicated via orthology, IEA based on RPS24 (Hsa)
- Rps24-ps17 (ribosomal protein S24, pseudogene 17): implicated via orthology, IEA based on RPS24 (Hsa)
- Rps24l3 (ribosomal protein S24 like 3): implicated via orthology, IEA based on RPS24 (Hsa)
- Rps24l7 (ribosomal protein S24 like 7): implicated via orthology, IEA based on RPS24 (Hsa)
